Organism: Homo sapiens
Source: CellMarker 2.0
Tissue: Iliac crest
Condition: Acute Myeloid Leukemia

Marker genes (1):
- CD34 (CD34 molecule): experiment (PMID 30827681)

Cell type: Hematopoietic stem cell, Iliac crest, Acute Myeloid Leukemia
Cell Ontology: CL:0000037
Papers: Single-Cell RNA-Seq Reveals AML Hierarchies Relevant to Disease Progression and Immunity. Cell 2019 (PMID 30827681)
